Organism: Homo sapiens
Source: Enrichr library Jensen DISEASES
Set type: genes associated with a disease
Resource: http://diseases.jensenlab.org/

Genes (17):
ANKRD17, C4A, CA10, CA6, HSA-MIR-362-3P, HSA-MIR-4459, HSA-MIR-545-3P, HSA-MIR-628-3P, HSA-MIR-6743-5P, MED25, MIR4530, OAS1, PSMF1, SCARB2, SELPLG, SNX8, VTRNA1

Set: hand, foot and mouth disease
